Organism: Caenorhabditis elegans
Source: Gene Ontology annotations
Aspect: biological process
Evidence codes: IGI genetic interaction

Genes annotated directly (3):
- cyd-1 (G1/S-specific cyclin-D): involved in, IGI with lin-35, cki-2, cki-1, cki-2 (occurs in intestinal cell; happens during nematode larval development) PMID:11684669
- cki-1 (Cyclin-dependent kinase inhibitor 1): involved in, IGI with lin-35, cki-2, cki-2, cyd-1 (occurs in intestinal cell; happens during nematode larval development) PMID:11684669
- lin-35 (Retinoblastoma-like protein homolog lin-35): involved in, IGI with cki-2, cki-1, cki-2, cyd-1 (occurs in intestinal cell; happens during nematode larval development) PMID:11684669

Further genes annotated to more specific terms (21):
- swsn-2.2 (SWI/SNF chromatin-remodeling accessory subunit 2)
- swsn-7 (ARID domain-containing protein;SWI/SNF chromatin remodeling complex subunit swsn-7)
- nhr-67 (Nuclear hormone receptor family member nhr-67)
- phf-10 (PHD finger protein 10;PHD-type domain-containing protein)
- swsn-6 (Actin-related protein 4)
- swsn-3 (HMG box domain-containing protein)
- phg-1 (Growth arrest-specific protein 1 homolog)
- cye-1 (G1/S-specific cyclin-E)
- pbrm-1 (Bromo domain-containing protein;HMG box domain-containing protein)
- cdk-2 (Cyclin-dependent kinase 2;cyclin-dependent kinase)
- snfc-5 (SWI/SNF Subunit INI1 DNA binding domain-containing protein)
- psme-3 (Proteasome activator PA28 C-terminal domain-containing protein;Proteasome activator complex subunit 3)
- swsn-9 (Bromo domain-containing protein)
- swsn-4 (SWI/SNF chromatin remodeling complex core catalytic subunit swsn-4)
- swsn-1 (SANT domain-containing protein;SWI/SNF complex subunit SMARCC2;SWIRM-assoc_1 domain-containing protein)
- let-526 (ARID domain-containing protein)
- cdk-4 (Cyclin-dependent kinase 4 homolog)
- cdc-14 (Tyrosine-protein phosphatase cdc-14)
- ham-3 (SWI/SNF chromatin-remodeling accessory subunit 1)
- dpl-1 (Transcription factor dpl-1)
- dpff-1 (Zinc finger protein dpff-1)

GO term: regulation of cell cycle G1/S phase transition
Any signaling pathway that modulates the activity of a cell cycle cyclin-dependent protein kinase to modulate the switch from G1 phase to S phase of the cell cycle.
Identifier: GO:1902806
Parent terms: is a regulation of cell cycle phase transition
Regulates: regulates cell cycle G1/S phase transition
Child terms with annotated genes: negative regulation of cell cycle G1/S phase transition (6); positive regulation of cell cycle G1/S phase transition (4); regulation of G1/S transition of mitotic cell cycle (22)
